# Dipeptide iModulon

Organism: Escherichia coli K-12 MG1655
Source: iModulonDB, dataset modulome
Method: independent component analysis of an RNA expression compendium
Expression variance explained: 0.27%

Member genes:
- fliI (b1941): flagellum-specific ATP synthase FliI [Cell motility]
- fliJ (b1942): flagellar biosynthesis protein FliJ [Cell motility]
- dppF (b3540): dipeptide ABC transporter ATP binding subunit DppF [Inorganic ion transport and metabolism]
- dppD (b3541): dipeptide ABC transporter ATP binding subunit DppD [Amino acid transport and metabolism]
- dppC (b3542): dipeptide ABC transporter membrane subunit DppC [Amino acid transport and metabolism]
- dppB (b3543): dipeptide ABC transporter membrane subunit DppB [Amino acid transport and metabolism]
- dppA (b3544): dipeptide ABC transporter periplasmic binding protein [Amino acid transport and metabolism]

Regulator: gcvB+IHF+Fnr
Function: Dipeptide transport; flagellar biosynthesis
Category: Amino Acid Metabolism
Overlap with the known regulon: precision 71%, recall 83%
